protein localization to cytoplasmic microtubule plus-end (GO:1904518)
Mus musculus, miEAA, GO Annotations indirect mature

microRNAs (2):
- mmu-miR-24-3p
- mmu-miR-324-3p
